GO term: protein tyrosine phosphatase activator activity
Species: Dictyostelium discoideum
Database: Gene Ontology annotations
Description: Binds to and increases the activity of a phosphotyrosine phosphatase, an enzyme which catalyzes of the removal of a phosphate group from a tyrosyl phenolic group of a protein.
Identifier: GO:0008160
Parent terms: is a protein phosphatase activator activity
Aspect: molecular function
Evidence codes: IBA biological aspect of ancestor; TAS traceable author statement

Genes annotated directly (3):
- DDB_G0279655 (hypothetical protein): enables, IBA
- carD (G-protein-coupled receptor): enables, TAS (has input gskA) PMID:12408804
- ppp2r4 (phosphotyrosyl phosphatase activator): enables, IBA
